GO term: regulation of glycogen biosynthetic process
Species: Caenorhabditis elegans
Database: Gene Ontology annotations
Description: Any process that modulates the frequency, rate or extent of the chemical reactions and pathways resulting in the formation of glycogen.
Identifier: GO:0005979
Synonyms: regulation of glycogen anabolism; regulation of glycogen biosynthesis; regulation of glycogen formation; regulation of glycogen synthesis
Parent terms: is a regulation of glucan biosynthetic process; is a regulation of glycogen metabolic process
Regulates: regulates glycogen biosynthetic process
Aspect: biological process
Evidence codes: IBA biological aspect of ancestor

Genes annotated directly (2):
- CC8.2 (Protein phosphatase 1 regulatory subunit): involved in, IBA
- H18N23.2 (Protein phosphatase 1 regulatory subunit): involved in, IBA
